GO term: Rpd3L-Expanded complex
Species: Candida dubliniensis CD36
Database: Gene Ontology annotations
Description: A protein complex that contains a histone deacetylase and is part of the chromatin remodeling machinery. In Saccharomyces cerevisiae this complex contains the Rpd3p, Sin3p, Ume1p, Pho23p, Sap30p, Sds3p, Cti6p, Rxt2p, Rxt3p, Dep1p, Ume6p, Ash1p, Dot6p, Snt1, Sif2p, Set3p, Hos2p, Tos4p and Tod6p proteins.
Identifier: GO:0070210
Synonyms: Clr6-LE complex
Parent terms: is a histone deacetylase complex; part of nuclear chromosome; part of chromatin
Aspect: cellular component
Evidence codes: IEA electronic annotation

Genes annotated directly (3):
- RPD31 (histone deacetylase): part of, IEA
- CD36_63730 (uncharacterized protein): part of, IEA
- HOS2 (histone deacetylase): part of, IEA
